Organism: Homo sapiens
Source: Harmonizome dataset COMPARTMENTS Text-mining Protein Localization Evidence Scores
Set type: cellular component
Association: protein-cellular component associations from automated text-mining of biomedical literature
Measurement: association by text-mining

Genes (15):
- PKP2 (plakophilin 2)
- DSG2 (desmoglein 2)
- MARCHF7 (membrane associated ring-CH-type finger 7)
- CDH3 (cadherin 3)
- AFDN (afadin, adherens junction formation factor)
- NECTIN1 (nectin cell adhesion molecule 1)
- ELL (elongation factor for RNA polymerase II)
- CDH2 (cadherin 2)
- TECTA (tectorin alpha)
- CDH11 (cadherin 11)
- NEXN (nexilin F-actin binding protein)
- JUP (junction plakoglobin)
- DSP (desmoplakin)
- GAD2 (glutamate decarboxylase 2)
- EZR (ezrin)

Set: puncta adhaerentia
A small version of the zonula adherens type junction, characterized by a symmetrical adherent point between two cells. (Gene Ontology, GO_0044288)
